Module: proteasome (M226)
Organism: Homo sapiens
Source: Blood transcription modules (Li and others, 2014)

Genes (12):
- NUP37 (nucleoporin 37)
- POLR2K (RNA polymerase II, I and III subunit K)
- PSMA2 (proteasome 20S subunit alpha 2)
- PSMA3 (proteasome 20S subunit alpha 3)
- PSMA4 (proteasome 20S subunit alpha 4)
- PSMA5 (proteasome 20S subunit alpha 5)
- PSMA6 (proteasome 20S subunit alpha 6)
- PSMC2 (proteasome 26S subunit, ATPase 2)
- PSMC6 (proteasome 26S subunit, ATPase 6)
- PSMD14 (proteasome 26S subunit, non-ATPase 14)
- RAN (RAN, member RAS oncogene family)
- TAF9 (TATA-box binding protein associated factor 9)
